Organism: Homo sapiens
Source: Human Phenotype Ontology gene annotations

Genes with this phenotype in their diseases (3):
- DST (dystonin): epidermolysis bullosa simplex 3, localized or generalized intermediate, with BP230 deficiency (OMIM:615425, 2/2)
- DSP (desmoplakin): Lethal acantholytic erosive disorder (ORPHA:158687, frequent)
- JUP (junction plakoglobin): Lethal acantholytic erosive disorder (ORPHA:158687, frequent)

Genes in whose patients this phenotype was looked for and not seen (1):
- KRT14 (keratin 14): epidermolysis bullosa simplex 1D, generalized, intermediate or severe, autosomal recessive (OMIM:601001, 0/2)

Further genes annotated to more specific terms (7):
- PLEC (plectin)
- LAMC2 (laminin subunit gamma 2)
- ITGA6 (integrin subunit alpha 6)
- LAMA3 (laminin subunit alpha 3)
- COL17A1 (collagen type XVII alpha 1 chain)
- ITGB4 (integrin subunit beta 4)
- LAMB3 (laminin subunit beta 3)

Phenotype: Abnormal dermoepidermal hemidesmosome morphology
An abnormal structure or appearance of hemidesmosomes, multiprotein complexes that facilitate the stable adhesion of basal epithelial cells to the underlying basement membrane.
Identifier: HP:0032449
Parent terms: is a Abnormal dermoepidermal junction morphology
Child terms with annotated genes: Hypoplastic dermoepidermal hemidesmosomes (7)
